# Neuralgia, Perineal

Organism: Homo sapiens
Source: DisGeNET, curated associations
Class: Disease or Syndrome

Associated genes (16):
- AGER (advanced glycosylation end-product specific receptor): score 0.30; CTD; 1 papers
- CACNA2D1 (calcium voltage-gated channel auxiliary subunit alpha2delta 1): score 0.30; CTD; 4 papers
- CYP17A1 (cytochrome P450 family 17 subfamily A member 1): score 0.30; CTD; 1 papers
- GFRA1 (GDNF family receptor alpha 1): score 0.30; CTD; 1 papers
- GRM5 (glutamate metabotropic receptor 5): score 0.30; CTD; 1 papers
- HMGB1 (high mobility group box 1): score 0.30; CTD; 1 papers
- HTR2C (5-hydroxytryptamine receptor 2C): score 0.30; CTD; 1 papers
- NTRK1 (neurotrophic receptor tyrosine kinase 1): score 0.30; CTD; 1 papers
- OPRM1 (opioid receptor mu 1): score 0.30; CTD; 2 papers
- PRKG1 (protein kinase cGMP-dependent 1): score 0.30; CTD; 1 papers
- SCN9A (sodium voltage-gated channel alpha subunit 9): score 0.30; CTD; 1 papers
- SCN10A (sodium voltage-gated channel alpha subunit 10): score 0.30; CTD; 1 papers
- TAC1 (tachykinin precursor 1): score 0.30; CTD; 1 papers
- TNF (tumor necrosis factor): score 0.30; CTD; 1 papers
- CXCR4 (C-X-C motif chemokine receptor 4): score 0.30; CTD; 1 papers
- GAL (galanin and GMAP prepropeptide): score 0.30; CTD; 1 papers

UMLS: C0423711
